Disease: disorder of protein N-glycosylation
Species: Homo sapiens
Database: GenCC gene-disease validity submissions
Identifier: MONDO:0017740

Genes (1):
- UGGT1 (UDP-glucose glycoprotein glucosyltransferase 1): moderate (autosomal recessive, Ambry Genetics)
